microRNA set: GO0042256 mature ribosome assembly
Species: Mus musculus
Database: miEAA, miRWalk GO mature

microRNAs (1):
- mmu-miR-149-5p
